apical junction complex
Homo sapiens, Gene Ontology annotations

A functional unit located near the cell apex at the points of contact between epithelial cells, which in vertebrates is composed of the tight junction, the zonula adherens, and desmosomes and in some invertebrates, such as Drosophila, is composed of the subapical complex (SAC), the zonula adherens and the septate junction. Functions in the regulation of cell polarity, tissue integrity and intercellular adhesion and permeability.

Identifier: GO:0043296
Synonyms: apical cell junction complex; apical junction
Parent terms: is a cell-cell junction
Child terms with annotated genes: zonula adherens (8); bicellular tight junction (134); subapical complex (4)
Aspect: cellular component
Evidence codes: IBA biological aspect of ancestor; IDA direct assay; IEA electronic annotation; IMP mutant phenotype; ISS sequence or structural similarity; NAS non-traceable author statement

Genes annotated directly (25):
- ACTB (actin beta): located in, IDA (part of intestinal epithelial cell) PMID:22855531
- ACTG1 (actin gamma 1): located in, IDA (part of intestinal epithelial cell) PMID:22855531
- CCDC85C (coiled-coil domain containing 85C): is active in, IBA | located in, ISS; IEA
- CCDC88C (coiled-coil and HOOK domain protein 88C): is active in, IEA
- CDH1 (cadherin 1): is active in, IBA | located in, IDA PMID:10460003
- CGNL1 (cingulin like 1): located in, IEA
- CLDN19 (claudin 19): located in, IDA PMID:16427635; IMP (part of retinal pigment epithelial cell) PMID:27593915
- CLDN3 (claudin 3): located in, IMP (part of retinal pigment epithelial cell) PMID:27593915
- CRB1 (crumbs cell polarity complex component 1): located in, NAS PMID:28424578; IEA
- CRB2 (crumbs cell polarity complex component 2): located in, NAS PMID:26404741
- CRB3 (crumbs cell polarity complex component 3): located in, NAS PMID:19625503
- CTNNB1 (catenin beta 1): located in, IEA
- FBF1 (Fas binding factor 1): colocalizes with, IDA PMID:18838552
- FRMD6 (FERM domain containing 6): located in, IEA
- NECTIN1 (nectin cell adhesion molecule 1): is active in, IBA | located in, IEA
- NECTIN2 (nectin cell adhesion molecule 2): is active in, IBA | located in, IEA
- NECTIN3 (nectin cell adhesion molecule 3): is active in, IBA | located in, IEA
- NHERF4 (NHERF family PDZ scaffold protein 4): located in, IDA PMID:11950846; IDA PMID:19088451
- PALS1 (protein associated with LIN7 1, MAGUK p55 family member): located in, NAS PMID:19625503; NAS PMID:26404741; NAS PMID:28424578
- PATJ (PATJ crumbs cell polarity complex component): located in, NAS PMID:19625503; NAS PMID:26404741; NAS PMID:28424578
- PKN2 (protein kinase N2): located in, IDA PMID:20974804; IEA
- RHOA (ras homolog family member A): located in, IDA PMID:20974804
- SAPCD2 (suppressor APC domain containing 2): located in, IDA PMID:26766442
- SHROOM3 (shroom family member 3): is active in, IBA | located in, ISS
- TJP1 (tight junction protein 1): located in, IDA PMID:16427635

Genes annotated directly: is active in, IBA (6):
- PARD3 (par-3 family cell polarity regulator)
- PARD3B (par-3 family cell polarity regulator beta)
- SHROOM4 (shroom family member 4)
- SHROOM1 (shroom family member 1)
- AJM1 (apical junction component 1 homolog)
- SHROOM2 (shroom family member 2)

Complexes and other annotated entities (3):
- CRUMBS1-PALS1-PATJ cell polarity complex: located in, NAS PMID:28424578
- CRUMBS2-PALS1-PATJ cell polarity complex: located in, NAS PMID:26404741
- CRUMBS3-PALS1-PATJ cell polarity complex: located in, NAS PMID:19625503

Further genes annotated to more specific terms (128):
ADCYAP1R1 AMOT AMOTL1 AMOTL2 ANK3 AOC1 APC ARHGAP17 ARHGEF2 ASH1L C1QTNF5 CAMSAP3 CCND1 CDH5 CDK4 CGN CLDN1 CLDN10 CLDN11 CLDN12 CLDN14 CLDN15 CLDN16 CLDN17 CLDN18
CLDN2 CLDN20 CLDN22 CLDN23 CLDN24 CLDN25 CLDN34 CLDN4 CLDN5 CLDN6 CLDN7 CLDN8 CLDN9 CLDND1 CLMP CTNNA1 CXADR CYTH1 CYTH2 CYTH3 DLG1 DSG3 ECT2 EPB41L4B EPCAM
EPPK1 ESAM F11R FRMD4A FRMD4B FRMPD2 FZD5 IGSF5 ILDR1 ILDR2 JAM2 JAM3 JAML JUP KIFC3 LIN7A LIN7B LIN7C LSR LUZP1 MAGI1 MAGI2 MAGI3 MAPK15 MARVELD2
MARVELD3 MICALL2 MPDZ MPP7 MTDH MXRA8 NHS NPHP1 NPHP4 OCEL1 OCLN PARD6A PARD6B PARD6G PDCD6IP PLEKHA7 PLXDC1 PMP22 POF1B POPDC1 POPDC2 POPDC3 PRKCI PRKCZ RAB13
RAP2B RAP2C RAPGEF2 RIGI RPGRIP1L SH3BP1 SORBS1 STRN SYMPK SYNPO TACSTD2 TBCD TGFBR1 TJAP1 TJP2 TJP3 TMEM114 TRAF4 UBN1 USP53 VAPA VASP VCL WNK3 WNK4
WWTR1 YAP1 YBX3
